Gene set: Abnormal Sarcoplasmic Reticulum Morphology MP:0004088
Species: Mus musculus
Database: Enrichr library MGI Mammalian Phenotype Level 4 2024
Set type: genes associated with a phenotype
Resource: http://www.informatics.jax.org/

Genes (15):
Aars1 Ank1 Camk2d Casq1 Casq2 Cmya5 Jph1 Obscn Rapgef4 Ryr1 Ryr2 Srl Stub1 Sypl2 Trdn
